Organism: Macaca mulatta
Source: Gene Ontology annotations
Aspect: biological process
Evidence codes: IEA electronic annotation

Genes annotated directly: involved in, IEA (7):
BMP10 GDF1 GDF5 GDF3 BMP8B BMPER GDF7

Further genes annotated to more specific terms (164):
ACVR1, ACVR1B, ACVR2A, ACVR2B, ACVRL1, ADAM17, ADAMTSL2, ARK2C, ASPN, ATOH8, BAMBI, BCL9L, BMP2, BMP4, BMP5, BMP6, BMP7, BMPR1A, BMPR2, CCN1, CD109, CDH5, CDKN1C, CEP128, CER1,
CHRD, CHRDL1, CHRDL2, CILP, CITED2, CRB2, CREBBP, DAB2, DACT2, DKK1, DLX1, EID2, ELAPOR2, EMILIN1, ENG, EP300, FAM89B, FBN1, FBN2, FBXL15, FERMT1, FKBP1A, FLCN, FOLR1, FOXD1,
FST, FSTL3, GDF11, GDF15, GDF2, GDF6, GIPC1, GLG1, GPR155, GREM1, GREM2, HFE, HIPK2, HSP90AB1, HTRA3, IGSF1, IL17F, IL17RD, ILK, ING2, INHA, INHBA, INTS9, ITGA3, KCP,
KDR, LATS1, LATS2, LDLRAD4, LEMD3, LOC709988, LRG1, LRP2, MAGI2, MEN1, MYOCD, NBL1, NGLY1, NKX2-1, NODAL, NOG, NOTCH1, NREP, NRROS, NUMA1, NUP93, OVOL2, PALS1, PDPK1, PIN1,
PMEPA1, PPM1A, PRDM16, PRMT1, RBPJ, RNF111, SCUBE3, SDCBP, SFRP4, SIRT1, SKI, SKIL, SKOR1, SKOR2, SMAD2, SMAD3, SMAD4, SMAD6, SMAD7, SMURF1, SMURF2, SNW1, SNX6, SORL1, SOST,
SOSTDC1, SOX11, SPART, SPRED1, SPRED2, SPRY1, SPRY2, STK11, STRAP, SULF1, TFAP2B, TGFB1, TGFB1I1, TGFB2, TGFBR1, TGFBR2, TGFBR3, TGFBR3L, THBS1, TMEM53, TNFAIP6, TRIM33, TSC22D1, TWSG1, UBE2O,
UCMA, USP15, VASN, VEPH1, VWC2, VWC2L, WFIKKN1, WFIKKN2, WNT1, ZBTB7A, ZEB2, ZNF423, ZNF451, ZNF703

GO term: regulation of transmembrane receptor protein serine/threonine kinase signaling pathway
Any process that modulates the rate, frequency, or extent of the series of molecular signals generated as a consequence of a transmembrane receptor serine/threonine kinase binding to its physiological ligand.
Identifier: GO:0090092
Synonyms: regulation of transmembrane receptor protein serine/threonine kinase signalling pathway
Parent terms: is a regulation of signal transduction
Regulates: regulates cell surface receptor protein serine/threonine kinase signaling pathway
Child terms with annotated genes: regulation of transforming growth factor beta receptor signaling pathway (88); regulation of BMP signaling pathway (67); regulation of activin receptor signaling pathway (18); positive regulation of transmembrane receptor protein serine/threonine kinase signaling pathway (77); negative regulation of transmembrane receptor protein serine/threonine kinase signaling pathway (83)
